# WP558 Complement and Coagulation Cascades

Organism: Homo sapiens
Source: miEAA, miRWalk Pathways mature

microRNAs (51):
hsa-miR-142-3p, hsa-miR-99a-5p, hsa-miR-128-3p, hsa-miR-215-5p, hsa-miR-192-5p, hsa-miR-18a-3p, hsa-miR-204-5p, hsa-miR-340-5p, hsa-miR-29a-3p, hsa-let-7a-5p, hsa-miR-335-5p, hsa-miR-19b-3p, hsa-miR-92a-3p, hsa-miR-29c-3p, hsa-miR-122-5p, hsa-miR-124-3p, hsa-miR-132-3p, hsa-miR-93-5p, hsa-miR-98-5p, hsa-miR-520b-3p, hsa-miR-143-3p, hsa-miR-193b-3p, hsa-miR-301a-3p, hsa-miR-21-5p, hsa-miR-421,
hsa-miR-375-3p, hsa-miR-16-5p, hsa-miR-29b-3p, hsa-miR-138-5p, hsa-miR-26b-5p, hsa-let-7b-5p, hsa-miR-652-3p, hsa-miR-144-3p, hsa-miR-130b-3p, hsa-miR-520e-3p, hsa-miR-183-5p, hsa-miR-548b-3p, hsa-miR-30c-5p, hsa-miR-409-3p, hsa-miR-145-5p, hsa-miR-186-5p, hsa-miR-9-5p, hsa-miR-181a-5p, hsa-miR-23b-3p, hsa-miR-425-5p, hsa-miR-361-5p, hsa-miR-877-3p, hsa-miR-7-5p, hsa-miR-1-3p, hsa-miR-155-5p,
hsa-miR-101-3p
